# protein kinase B binding

Organism: Mus musculus
Source: miEAA, miRPathDB GO Molecular function mature

microRNAs (3):
mmu-miR-1a-3p, mmu-miR-206-3p, mmu-miR-222-3p
